# receptor internalization

Organism: Xenopus tropicalis
Source: Gene Ontology annotations
Aspect: biological process
Evidence codes: IBA biological aspect of ancestor; IEA electronic annotation

A receptor-mediated endocytosis process that results in the movement of receptors from the plasma membrane to the inside of the cell. The process begins when cell surface receptors are monoubiquitinated following ligand-induced activation. Receptors are subsequently taken up into endocytic vesicles from where they are either targeted to the lysosome or vacuole for degradation or recycled back to the plasma membrane.

Genes annotated directly (1):
- tfrc (transferrin receptor): acts upstream of or within, IEA

Genes annotated directly: involved in, IBA (4):
hgs ramp2 ramp1 dnm2

Further genes annotated to more specific terms (5):
- sag (S-antigen visual arrestin)
- arr3 (arrestin 3, retinal (X-arrestin))
- lmbrd1 (LMBR1 domain containing 1)
- arrb2 (arrestin beta 2)
- arrb1 (arrestin beta 1)

Identifier: GO:0031623
Parent terms: is a receptor-mediated endocytosis
Child terms with annotated genes: G protein-coupled receptor internalization (4); insulin receptor internalization (1)
